Organism: Caenorhabditis elegans
Source: Alliance of Genome Resources curated wild-type expression

Genes expressed here (2):
- egl-18 (Putative transcription factor egl-18): (Nematoda Life Stage, in situ reporter) PMID:11532911
- elt-6 (Transcription factor elt-6): (Nematoda Life Stage, in situ reporter) PMID:11532911

Structure: ABalpapappa
embryonic cell
Identifier: WBbt:0006715
Parent terms: is a apoptotic cell; is a embryonic cell
